I-kappaB/NF-kappaB complex
Gallus gallus, Gene Ontology annotations

A protein complex containing an inhibitory-kappaB (I-kappaB/IKB) protein and one or more copies of an NF-kappaB protein. In the resting state, NF-kappaB dimers are bound to I-kappaB proteins, sequestering NF-kappaB in the cytoplasm.

Identifier: GO:0033256
Parent terms: is a intracellular protein-containing complex
Child terms with annotated genes: Bcl3/NF-kappaB2 complex (1)
Aspect: cellular component
Evidence codes: IEA electronic annotation

Genes annotated directly (1):
- NFKB1 (nuclear factor kappa B subunit 1): part of, IEA

Further genes annotated to more specific terms (1):
- NFKB2 (nuclear factor kappa B subunit 2)
